# SCARF2

Organism: Homo sapiens
Source: miEAA, miRTarBase mature

microRNAs (16):
hsa-miR-1343-5p, hsa-miR-486-3p, hsa-miR-6852-5p, hsa-miR-939-3p, hsa-miR-939-5p, hsa-miR-4723-5p, hsa-miR-6795-5p, hsa-miR-6887-5p, hsa-miR-6742-3p, hsa-miR-7111-5p, hsa-miR-5698, hsa-miR-6850-3p, hsa-miR-6783-3p, hsa-miR-1343-3p, hsa-miR-6870-5p, hsa-miR-6081
